microRNA set: site of polarized growth (GO:0030427)
Species: Homo sapiens
Database: miEAA, GO Annotations indirect mature

microRNAs (89):
- hsa-miR-3681-5p
- hsa-miR-6849-5p
- hsa-miR-4517
- hsa-miR-3166
- hsa-miR-186-5p
- hsa-miR-15a-5p
- hsa-miR-548as-5p
- hsa-miR-548d-5p
- hsa-miR-548b-5p
- hsa-miR-548aq-5p
- hsa-miR-3133
- hsa-miR-4695-5p
- hsa-miR-4418
- hsa-miR-548ay-5p
- hsa-miR-4755-3p
- hsa-miR-509-3-5p
- hsa-miR-4740-5p
- hsa-miR-7843-3p
- hsa-miR-548ad-3p
- hsa-miR-216a-3p
- hsa-miR-548j-5p
- hsa-miR-559
- hsa-miR-3169
- hsa-miR-802
- hsa-miR-148b-3p
- hsa-miR-5006-5p
- hsa-miR-509-5p
- hsa-miR-3612
- hsa-miR-3911
- hsa-miR-27b-3p
- hsa-miR-376b-5p
- hsa-miR-6830-3p
- hsa-miR-15b-5p
- hsa-miR-506-3p
- hsa-miR-548ad-5p
- hsa-miR-548am-5p
- hsa-miR-548ap-5p
- hsa-miR-3973
- hsa-miR-224-5p
- hsa-miR-3913-3p
- hsa-miR-1286
- hsa-miR-449b-3p
- hsa-miR-1261
- hsa-miR-511-5p
- hsa-miR-6890-3p
- hsa-miR-548h-5p
- hsa-miR-3171
- hsa-miR-873-5p
- hsa-miR-132-3p
- hsa-miR-489-3p
- hsa-miR-548w
- hsa-miR-548o-5p
- hsa-miR-548i
- hsa-miR-548ak
- hsa-miR-1273h-3p
- hsa-miR-548au-5p
- hsa-miR-1-3p
- hsa-miR-644a
- hsa-miR-4722-5p
- hsa-miR-548ar-5p
- hsa-miR-548y
- hsa-miR-548ae-5p
- hsa-miR-127-3p
- hsa-miR-6124
- hsa-miR-320a-3p
- hsa-miR-548bb-5p
- hsa-miR-1205
- hsa-miR-548c-5p
- hsa-miR-16-5p
- hsa-miR-193b-3p
- hsa-miR-3681-3p
- hsa-miR-27a-3p
- hsa-miR-331-3p
- hsa-miR-501-5p
- hsa-miR-744-5p
- hsa-miR-650
- hsa-miR-548a-5p
- hsa-miR-4474-5p
- hsa-miR-4786-3p
- hsa-miR-128-3p
- hsa-miR-425-5p
- hsa-miR-548ab
- hsa-miR-4744
- hsa-miR-4771
- hsa-miR-195-5p
- hsa-miR-147a
- hsa-miR-4509
- hsa-miR-3936
- hsa-miR-376c-5p
